Stem cell, Skin, Melanoma (circulating)
Homo sapiens, CellMarker 2.0

Cell Ontology: CL:0000034
Papers: Integrated proteogenomic deep sequencing and analytics accurately identify non-canonical peptides in tumor immunopeptidomes. Nature communications 2020 (PMID 32157095)
Tissue: Skin
Condition: Melanoma (circulating)

Marker genes (1):
- ABCB5 (ATP binding cassette subfamily B member 5): experiment (PMID 32157095)
